negative regulation of aspartic-type endopeptidase activity involved in amyloid precursor protein catabolic process (GO:1902960)
Homo sapiens, miEAA, GO Annotations indirect mature

microRNAs (3):
- hsa-miR-1229-3p
- hsa-miR-127-5p
- hsa-miR-335-5p
